Organism: Xenopus laevis
Source: Gene Ontology annotations
Aspect: molecular function
Evidence codes: IEA electronic annotation

Genes annotated directly (3):
- man2a1.L (mannosidase, alpha, class 2A, member 1 L homeolog): enables, IEA
- man2a2.L (mannosidase, alpha, class 2A, member 2 L homeolog): enables, IEA
- man2a2.S (mannosidase, alpha, class 2A, member 2 S homeolog): enables, IEA

GO term: mannosyl-oligosaccharide 1,3-1,6-alpha-mannosidase activity
Catalysis of the hydrolysis of the terminal (1->3)- and (1->6)-linked alpha-D-mannose residues in the mannosyl-oligosaccharide Man(5)(GlcNAc)(3).
Identifier: GO:0004572
Synonyms: mannosyl-oligosaccharide (1->3)-(1->6)-alpha-mannosidase activity; mannosyl-oligosaccharide (1->3,6)-alpha-mannosidase activity; mannosyl-oligosaccharide (1->3/6)-alpha-mannosidase activity
Parent terms: is a mannosyl-oligosaccharide mannosidase activity
